# deacylation

Organism: Homo sapiens
Source: Harmonizome dataset GeneRIF Biological Term Annotations
Set type: biological term
Association: gene-biological term associations from literature-supported statements describing functions of genes
Measurement: association by literature curation

Genes (8):
CTSC, FURIN, LARS1, PLA2G6, PNPLA6, SERPINA1, SERPINA3, SIRT6
